ARID3A (AT-rich interaction domain 3A)
Homo sapiens, ChEA3 tissue library, breast

Content: genes co-expressed with the factor in samples of this tissue

Co-expressed genes (300):
MYO15A, LIN7B, ALG14, TAS1R3, CACNA1E, ZNF333, RP11-24B13.2, CTD-2369P2.10, MEFV, GPALPP1, SHOX, PGBD4, FGF8, NKIRAS2, SPATA4, HNRNPA1P54, ADAMTS7P4, PTGIR, RP5-994D16.11, IL5RA, NTNG1, ERCC4, SLC60A2P1, ZNF70, C9orf78,
CACNA1A, HMGN2P46, RILPL1, AC006509.7, YIPF4, ABHD1, SLC2A8, ZNF688, SYT14, SPATA17, RP1-276J11.3, ZNF268, TRIM41, UBAP1L, RP11-154D6.2, RP4-801G22.3, RP11-1H8.6, MAP1LC3C, RIN1, ZNF26, SUZ12P1, RP11-524L6.4, CYP2C56P, GTF2H5, BECN1P2,
TRMT10B, KRTAP25-1, MOS, USP17L14P, IGFL1P2, ARAFP2, KCNN1, PRELID3BP2, AC080002.1, SNX18P24, PPIL6, RCC2P1, VTI1A, PCNX2, SAPCD2P1, CTD-2324A24.2, SHANK1, LYPLA2P1, SLC3A1, ZNF345, GOLGA6B, RP11-366M4.15, RP11-529A4.16, FOXD2, RP11-588F10.1,
RP11-356O22.4, GALNT9, CTD-2503O16.3, RP11-71B7.1, FAM218BP, PCDHB1, SKIDA1, AK8, AC226150.3, RP11-113K21.1, ZNF280B, RP11-573C10.1, PPP1R1AP2, RP5-1136G2.1, GCM2, SLC24A2, HMGN1P14, CAMK1G, RP11-561C5.7, MTND1P33, RTEL1P1, RP11-331H2.4, GRPEL2P3, ASS1P4, PLA2G2E,
RP11-534P19.1, RP11-498M14.2, SIGLEC29P, OR1X5P, CH17-223I5.7, RP11-1236K1.8, KLHL30, PDHA2, CH17-223I5.1, LA16C-349E11.1, STPG3, NRG2, DNAJC19P1, RP1-106C24.1, KRT127P, RP11-684B20.1, RPL23P11, RP11-1030E3.2, RBP3, RP11-106M3.5, RP11-113I24.1, OR1X1P, SLC25A6P4, MRPL22P1, IGHV1-17,
TTC23L, DNM1P51, GOLGA8DP, SLC15A1, KLLN, TRIM72, CHST5, GOLGA8Q, AP000648.3, Z97634.3, RP13-210D15.4, CNKSR2, DGKZP1, DNASE1, TPST2P1, GAPDHP36, CCDC116, NPHP3-ACAD11, NATP, C12orf42, B3GALT1, PSMB11, RP1-253B10.1, CCDC92, RP5-860F19.8,
RBFOX1, ETFBKMT, RND1, GOLGA8CP, RP11-271K11.5, RP11-807H22.6, RP11-613M5.1, RPL29P32, LRRC52, FBXL18, RP11-2A1.1, OR5A1, H2BC26, CAMK2A, LDHAP1, VN1R37P, DAW1, PPM1N, ZNF843, TRAPPC5, GCSHP4, AC016908.1, EFR3B, INHCAP, SULT1A1,
C11orf71, GDPGP1, RPSAP37, AC114812.5, USP44, RP5-849L7.1, KRT126P, MPO, LRRD1, CTD-2353N24.1, IGHV7-81, RP11-613H2.3, MTCO3P31, GABBR2, GAPDHP37, AC136616.1, ANKS1B, SURF6, RAD54L2, RPLP0P2, AC008984.6, SNX22, CTD-3148I10.9, PPARA, MON1B,
NIM1K, OR1G1, RP11-403B2.3, AP000445.2, ZNF578, KRT18P43, CELF4, FRG2LP, CRYBB3, PIAS2, RP11-795A2.3, KRTAP19-4, LRRC37A12P, RP11-263K4.1, GPLD1, SAG, HNF1B, BCDIN3D, SCRG1, FEM1A, DPP6, AC130360.8, HNRNPA1P31, TIMM50, SFI1,
OPTC, ZC2HC1C, STRA8, CNR2, TYRO3, KRT17P2, CYP2G2P, RP5-1000K24.2, EML6, GPR35, RP11-794P6.2, RP11-313E19.1, SNX18P25, SLC2A4, LRRC37A, PDGFA, CADPS, CTRB2, PRTN3, ZNF414, AC104389.31, AC008132.13, GBP1P1, BRICD5, INPP5A,
RP1-37N7.5, CSPG4P10, OCSTAMP, CRPPA, USP17L6P, RPS3AP46, FOXB1, SCUBE1, RP11-440D17.6, BTBD7P1, MTHFD2P1, EMX2, RP11-550I15.1, CA14, RNASEH2B, TOX4, GSTO2, TBR1, TRBV29-1, FAM76A, EFCAB11, KRT8P26, CEP83, PCBD2, ZC3H8,
RPS26P55, UBE2CP1, GDF11, ARPC3P5, RP11-589M4.4, AP4S1, FKBP9P1, MS4A10, ELAVL3, MS4A18, RP11-43P5.1, MEF2B, RP11-473P24.2, RSRC1, RP11-362I1.2, MEIOC, MYF5, CDCP2, H2BW1, ANG, MYOZ3, RBM22P2, C2CD2L, ZNF829, KRT18P16
